microRNA set: 2022-09-07 00:00:00
Species: Homo sapiens
Database: miEAA, miRTarBase mature

microRNAs (16):
hsa-miR-135a-3p hsa-miR-127-3p hsa-miR-200c-3p hsa-miR-4716-5p hsa-miR-200a-3p hsa-miR-296-3p hsa-miR-26b-5p hsa-miR-200b-3p hsa-miR-511-3p hsa-miR-5581-3p hsa-miR-141-3p hsa-miR-587 hsa-miR-223-5p hsa-miR-34a-5p hsa-miR-429 hsa-miR-30a-5p
